# COL6A1

Organism: Homo sapiens
Source: Enrichr library BioPlex 2017
Set type: proteins that physically interact with the named protein or belong to its complex
Resource: http://bioplex.hms.harvard.edu/

Genes (16):
- C1QTNF9 (C1q and TNF related 9)
- COL9A1 (collagen type IX alpha 1 chain)
- COLEC11 (collectin subfamily member 11)
- DEFA1 (defensin alpha 1)
- INSL5 (insulin like 5)
- LYPD1 (LY6/PLAUR domain containing 1)
- LYZL1 (lysozyme like 1)
- MMP2 (matrix metallopeptidase 2)
- MMP9 (matrix metallopeptidase 9)
- OS9 (OS9 endoplasmic reticulum lectin)
- PLA2G10 (phospholipase A2 group X)
- PLOD1 (procollagen-lysine,2-oxoglutarate 5-dioxygenase 1)
- PTPRK (protein tyrosine phosphatase receptor type K)
- RTBDN (retbindin)
- WNT4 (Wnt family member 4)
- WNT7A (Wnt family member 7A)
